PMC9531837-pone.0269077.s012.xlsx-EWS-ERG Ratio 5 P Value 0 05-Gene Name ERG
Homo sapiens, Enrichr library Rummagene transcription factors

Study: PMC9531837
Set type: gene sets mined from supplementary tables of open-access papers
Resource: https://rummagene.com/

Genes (224):
ACTL6A, AFF4, AHDC1, ANKS3, ARID1A, ARID2, ARNT, ASF1A, ASXL2, ATF1, ATF7, ATF7IP, BAZ2B, BCKDK, BCL11B, BCL7C, BICRA, BRD4, BUB1, BUB3, CAD, CBLL1, CBLL2, CCAR1, CCN1,
CCNC, CCNK, CCNT2, CDC40, CHD5, CHD7, CPSF1, CPSF2, CPSF4, CPSF6, CPSF7, CREB1, CREB5, CSTF2, CUX1, DDX46, DLX2, DNAH10, DNTTIP1, DPF1, DPY30, DR1, E2F3, E2F6, ERG,
ESS2, ETV6, FAM222B, FIP1L1, FLI1, FOS, FOSL1, FOSL2, FOXJ3, FUBP1, GNPTAB, GPATCH1, GRIPAP1, HASPIN, HIPK2, HIVEP3, HMG20B, HOXD13, IKZF2, ING3, INO80, IRF2BP1, IRX4, ISL2, JUN,
JUNB, JUND, KAT14, KDM1B, KHDC4, KHSRP, KLF3, KLF5, KMT2D, KMT2E, KNOP1, KRT86, L3MBTL2, LDB2, LIN37, LIN52, LIN9, LMO4, LRIF1, MAFF, MAP4K2, MBD2, MBD4, MEAF6, MED11,
MED13L, MED17, MED22, MED25, MED30, MIDEAS, MNT, MPND, MRPL49, MRPL50, MSANTD3, MYADM, NFIB, NKTR, NKX2-2, NKX2-5, NSD1, NUDT21, OTX1, PATZ1, PBRM1, PCGF1, PHC3, PHF10, PIAS2,
PIAS4, PITX2, PLPPR4, PLXDC2, POP1, POU2F1, PRPF40A, PRPF40B, PRRX2, RAB8A, RASIP1, RBBP6, RBM10, RBM12, RBM17, RBM25, RBM26, RBM27, RBM33, RBM42, RBPJ, RCOR2, REL, RFX5, RNF170,
SALL4, SAV1, SCAF1, SCAF4, SF1, SF3A1, SF3A2, SF3A3, SF3B2, SF3B4, SIN3B, SIX4, SLC16A10, SLC25A15, SLC35E1, SMARCA4, SMARCAL1, SMARCB1, SMARCC1, SMARCC2, SMARCD1, SMARCE1, SMN1, SMN2, SNRNP70,
SNRPA, SNRPC, SON, SRCAP, SS18L1, SSBP2, SSBP3, SSBP4, STAG1, SUDS3, SUMO2, TCERG1, TCF7L2, TEAD1, TFAP2A, TFG, TKFC, TLE3, TLE4, TOP3A, TOR1AIP2, TRAF3, USF2, USP54, VAX1,
VEZF1, VPS26B, WDR33, YAF2, YAP1, YLPM1, ZBTB10, ZC3H13, ZDHHC17, ZFC3H1, ZFPM2, ZMIZ1, ZMIZ2, ZNF207, ZNF292, ZNF317, ZNF384, ZNF423, ZNF462, ZNF512B, ZNF541, ZNF644, ZNF710, ZNF746
